Ph-positive acute lymphoblastic leukemia
Homo sapiens, Human Phenotype Ontology gene annotations

A subset of acute lymphoblastic leukemia that results from a reciprocal translocation between the ABL-1 oncogene and a breakpoint cluster region (BCR), resulting in a fusion gene, BCR-ABL, that encodes an oncogenic protein with constitutively active tyrosine kinase activity.

Identifier: HP:0004848
Synonyms: Ph-positive acute lymphoblastic leukaemia; Philadelphia-positive acute lymphoblastic leukaemia; Philadelphia-positive acute lymphoblastic leukemia
Parent terms: is a Acute lymphoblastic leukemia

Genes with this phenotype in their diseases (2):
- ABL1 (ABL proto-oncogene 1, non-receptor tyrosine kinase): chronic myeloid leukemia (OMIM:608232)
- BCR (BCR activator of RhoGEF and GTPase): chronic myeloid leukemia (OMIM:608232)
